GO term: inositol-polyphosphate 5-phosphatase activity
Species: Gallus gallus
Database: Gene Ontology annotations
Description: Catalysis of the reactions: D-myo-inositol 1,4,5-trisphosphate + H2O = myo-inositol 1,4-bisphosphate + phosphate, and 1D-myo-inositol 1,3,4,5-tetrakisphosphate + H2O = 1D-myo-inositol 1,3,4-trisphosphate + phosphate.
Identifier: GO:0004445
Parent terms: is a inositol trisphosphate phosphatase activity
Child terms with annotated genes: inositol-1,4,5-trisphosphate 5-phosphatase activity (3)
Aspect: molecular function
Evidence codes: IBA biological aspect of ancestor; IEA electronic annotation

Genes annotated directly (1):
- INPPL1B (inositol polyphosphate phosphatase like 1B): enables, IBA

Genes annotated directly: enables, IEA (5):
INPP5A, INPP5D, INPP5E, INPP5J, OCRL

Further genes annotated to more specific terms (3):
INPP5B, SYNJ1, SYNJ2
